integral component of plasma membrane (GO:0005887)
Caenorhabditis elegans, WormEnrichr library Coexpression Predicted GO Cellular Component 2018

Set type: genes predicted for the term from their co-expression with genes already linked to it

Genes (200):
lgc-55, hlh-30, lim-9, tmc-1, twk-13, hif-1, cwp-5, unc-86, cal-2, ptl-1, shw-3, svh-5, feh-1, daf-38, saeg-1, unc-18, gpa-2, unc-31, npr-28, lite-1, lgc-41, lgc-46, dop-6, acr-19, npr-27,
cal-4, dyc-1, npr-4, sng-1, gar-3, pef-1, dop-3, shw-1, lgc-57, ubc-21, ptp-1, lron-14, gcy-8, twk-7, klp-4, egl-3, unc-4, mab-9, lgc-38, sol-1, unc-25, klu-2, ser-3, K09E9.4, lev-1,
lev-10, npr-3, hot-5, ins-1, lin-14, scd-2, unc-10, unc-73, sta-1, npr-16, twk-29, klp-13, unc-104, avr-14, ncx-4, egl-47, unc-80, gnrr-4, sad-1, glc-3, dop-2, inpp-1, npr-18, npr-1, lgc-37,
mec-17, camt-1, qui-1, egl-21, ceh-18, cmk-1, nhr-258, nhr-6, acr-12, T08G11.3, mgl-2, ser-7, lim-4, unc-103, unc-77, ctbp-1, dop-1, ckk-1, mps-1, tax-6, amt-3, des-2, che-12, glc-4, dyf-6,
lgc-30, mgl-3, acr-23, trk-1, cdkl-1, seb-3, F43C9.2, mec-4, jnk-1, unc-79, pcdr-1, ncx-5, C09G1.4, egl-2, tyra-3, ubc-17, lgc-4, acc-4, rab-3, npr-26, lgc-49, sulp-1, dat-1, lgc-50, gpa-7,
gcy-18, lgc-56, trp-2, nlg-1, mec-3, lgc-39, ceh-23, amt-2, rig-3, mapk-15, gpa-3, egl-36, trp-1, dop-5, cccp-1, odr-2, tba-5, unc-17, twk-43, slo-2, abts-1, mec-7, jun-1, egl-23, unc-1,
osm-10, avr-15, glr-1, hot-9, tyra-2, tbc-8, unc-58, tbc-16, mef-2, nmr-1, unc-46, gar-2, acr-2, mod-1, dgk-1, twk-3, ida-1, ser-4, lgc-31, ceh-24, kin-2, casy-1, mpz-1, ssu-1, unc-30,
ser-2, tsp-7, gar-1, twk-48, unc-64, dyn-1, cho-1, cpx-1, cfi-1, hot-1, pag-3, abts-3, lgc-58, clh-2, sem-4, npr-23, twk-17, cha-1, cdk-14, kin-29, unc-49, klu-1, deg-3, lad-2, daf-5
